GO term: histidine transport
Species: Xenopus tropicalis
Database: Gene Ontology annotations
Description: The directed movement of histidine, 2-amino-3-(1H-imidazol-4-yl)propanoic acid, into, out of or within a cell, or between cells, by means of some agent such as a transporter or pore.
Identifier: GO:0015817
Parent terms: is a basic amino acid transport
Aspect: biological process
Evidence codes: IBA biological aspect of ancestor

Genes annotated directly (1):
- slc38a3 (solute carrier family 38 member 3): involved in, IBA
